Influenza A virus (A/chicken/Pennsylvania/1/1983(H5N2)): curated Gene Ontology annotations
Source: UniProt-GOA
Evidence codes: ISS sequence or structural similarity

host cell cytoplasm (cellular component, GO:0030430)
- PA (Protein PA-X): located in, ISS

host cell nucleus (cellular component, GO:0042025)
- PA: located in, ISS
